# cis assembly of pre-catalytic spliceosome

Organism: Schizosaccharomyces pombe
Source: Gene Ontology annotations
Aspect: biological process
Evidence codes: ISS sequence or structural similarity

Assembly of a spliceosomal complex containing the intact pre-mRNA and all of the spliceosomal snRNPs. This occurs when the tri-snRNP associates with the pre-mRNA and associated snRNPs in an ATP-dependent manner.

Genes annotated directly (1):
- prp28 (U5 snRNP-associated protein Prp28): involved in, ISS

Identifier: GO:0000354
Parent terms: is a protein-RNA complex assembly; part of spliceosomal complex assembly; part of mRNA cis splicing, via spliceosome
